GO term: cytoplasmic vesicle lumen
Species: Macaca mulatta
Database: Gene Ontology annotations
Description: The volume enclosed by a cytoplasmic vesicle.
Identifier: GO:0060205
Parent terms: is a vesicle lumen; is a intracellular organelle lumen; part of cytoplasmic vesicle
Child terms with annotated genes: secretory granule lumen (22)
Aspect: cellular component
Evidence codes: IEA electronic annotation

Genes annotated directly (3):
- ADA (adenosine deaminase): located in, IEA
- FASLG (Fas ligand): located in, IEA
- SERPINI1 (serpin family I member 1): located in, IEA

Further genes annotated to more specific terms (21):
- A0A5F7Z9Q7
- ACTN1 (actinin alpha 1)
- ACTN2 (actinin alpha 2)
- DBH (dopamine beta-hydroxylase)
- ELANE (elastase, neutrophil expressed)
- F5 (coagulation factor V)
- F8 (coagulation factor VIII)
- FUCA1 (alpha-L-fucosidase 1)
- FUCA2 (alpha-L-fucosidase 2)
- GZMM (granzyme M)
- HSP90AA1 (heat shock protein 90 alpha family class A member 1)
- HSP90AB1 (heat shock protein 90 alpha family class B member 1)
- IGF1 (insulin like growth factor 1)
- ORM1 (orosomucoid 1)
- PCSK1 (proprotein convertase subtilisin/kexin type 1)
- PDYN (prodynorphin)
- PENK (proenkephalin)
- TGFB1 (transforming growth factor beta 1)
- TGFB2 (transforming growth factor beta 2)
- TGFB3 (transforming growth factor beta 3)
- VPS13A (vacuolar protein sorting 13 homolog A)
